Disease: developmental and epileptic encephalopathy 86
Species: Homo sapiens
Database: Alliance of Genome Resources disease annotations
Description: A developmental and epileptic encephalopathy characterized by severe and persistent seizures associated with EEG abnormalities beginning in the first few months of life, global developmental delay, severe motor deficits, dystonic movements, and dysmorphic facial features that has material basis in homozygous or compound heterozygous mutation in the DALRD2 gene on chromosome 3p21.31.
Identifier: DOID:0112220
Synonyms: DEE86; early infantile epileptic encephalopathy 86; EIEE86
Parent terms: is a early infantile epileptic encephalopathy; is a autosomal recessive disease; is a developmental and epileptic encephalopathy
Evidence codes: IAGP association of genotype and phenotype

Associated genes (1):
- DALRD3 (DALR anticodon binding domain containing 3): implicated, IAGP
